# regulation of ephrin receptor signaling pathway (GO:1901187)

Organism: Mus musculus
Source: miEAA, GO Annotations indirect mature

microRNAs (1):
- mmu-miR-26a-5p
